Relations of Saccharomyces cerevisiae ZPR1 in curated interaction databases, through Pathway Commons

ZPR1 interacts with MRPL36 (IntAct/BioGRID) [PMID 18719252]; PCF11 (IntAct) [PMID 14690591]; SRP54 (BioGRID) [PMID 21765803]; SSA1 (IntAct) [PMID 19536198, 23217712].